compound eye retinal cell programmed cell death (GO:0046667)
Drosophila melanogaster, FlyEnrichr library GO Biological Process GeneRIF

Set type: genes linked to the term through PubMed papers that mention both

Genes (9):
Egfr eya lz OSCP1 Rab11 rst sv Usp5 wg
